Organism: Danio rerio
Source: FishEnrichr library GO Biological Process GeneRIF
Set type: genes linked to the term through PubMed papers that mention both

Genes (11):
- mapk14a (mitogen-activated protein kinase 14a)
- ctnnb1 (catenin beta 1)
- wnt8a (wingless-type MMTV integration site family, member 8a)
- gsk3ba (glycogen synthase kinase 3 beta, genome duplicate a)
- igf1ra (insulin like growth factor 1a receptor)
- id2a (inhibitor of DNA binding 2a)
- mdm2 (MDM2 proto-oncogene)
- igf1rb (insulin like growth factor 1b receptor)
- hs2st1a (heparan sulfate 2-O-sulfotransferase 1a)
- ube2ib (ubiquitin-conjugating enzyme E2Ib)
- tp53 (tumor protein p53)

Gene set: negative regulation of cell cycle (GO:0045786)
